response to metal ion (GO:0010038)
Caenorhabditis elegans, WormEnrichr library GO Biological Process 2018

Set type: genes annotated to a Gene Ontology biological process

Genes (28):
age-1, cdf-2, che-1, cnnm-1, cutc-1, gcy-1, gcy-14, gcy-22, gcy-7, hcf-1, hmt-1, kgb-1, max-2, mek-1, mig-2, mlk-1, mtl-1, mtl-2, pgp-1, pgp-3, pmr-1, prdx-2, shc-1, smf-1, smf-2,
smf-3, ttm-1, vhp-1
